abolished ATPase activity
Schizosaccharomyces pombe, PomBase single-locus phenotype annotations

A molecular function phenotype in which ATPase activity is absent.

Identifier: FYPO:0003674
Synonyms: ATPase activity abolished
Parent terms: is a abolished catalytic activity; is a abnormal ATPase activity

Genes whose perturbation gives this phenotype (8):
- asp1 (inositol hexakisphosphate kinase/inositol pyrophosphate synthase): asp1(1-385)D333A (amino_acid_deletion_and_mutation, Overexpression, Enzyme assay data) PMID:35536002
- pct1 (RNA 5'-triphosphatase): pct1-E260A (amino_acid_mutation, Not assayed or wild type, Enzyme assay data) PMID:11139608; pct1-E80A (amino_acid_mutation, Not assayed or wild type, Enzyme assay data) PMID:11139608; pct1-E78A (amino_acid_mutation, Not assayed or wild type, Enzyme assay data) PMID:11139608
- mit1 (SHREC complex ATP-dependent chromatin remodeller Mit1): mit1-K587A (amino_acid_mutation, Not assayed or wild type, Enzyme assay data) PMID:24662054
- prp11 (ATP-dependent RNA helicase Prp11): prp11-deltaE (partial_amino_acid_deletion, Not assayed or wild type, Enzyme assay data) PMID:14713954; prp11-DAAD (amino_acid_mutation, Not assayed or wild type, Enzyme assay data) PMID:14713954; prp11-AEAD (amino_acid_mutation, Not assayed or wild type, Enzyme assay data) PMID:14713954; 1 more
- abo1 (ATPase histone chaperone Abo1): abo1-E372Q (amino_acid_mutation, Not assayed or wild type, Enzyme assay data) PMID:31848341
- pfh1 (DNA repair and recombination protein): pfh1-L430P (amino_acid_mutation, Not assayed or wild type, Enzyme assay data) PMID:30053106; pfh1-delta21 (partial_amino_acid_deletion, Not assayed or wild type, Enzyme assay data) PMID:30053106; pfh1-L430A (amino_acid_mutation, Not assayed or wild type, Enzyme assay data) PMID:30053106; 1 more
- fbh1 (DNA helicase I, ubiquitin ligase F-box adaptor Fbh1): fbh1-K301A (amino_acid_mutation, Not assayed or wild type, Enzyme assay data) PMID:25165823
- psm3 (cohesin subunit Psm3): psm3-WA (amino_acid_mutation, Not assayed or wild type, Enzyme assay data) PMID:26583750
